Organism: Homo sapiens
Source: miEAA, miRPathDB GO Biological process mature

microRNAs (6):
- hsa-miR-212-3p
- hsa-miR-155-5p
- hsa-miR-19a-3p
- hsa-miR-30a-3p
- hsa-miR-130a-3p
- hsa-miR-4301

microRNA set: positive regulation of DNA methylation
